# PMC3708893-pone.0068983.s002.xlsx-H PMN-O Top Up-Regulated genes-Unnamed 1

Organism: Homo sapiens
Source: Enrichr library Rummagene signatures
Set type: gene sets mined from supplementary tables of open-access papers
Resource: https://rummagene.com/

Labelled up (46):
ABCG1, ACVR1B, ANKRD49, ASB8, ASNSD1, CAMP, CAT, CCR3, CUL4B, CYP27A1, DGAT2, EIF1AX, EIF1AY, EPHB1, GAPT, GGPS1, GPR160, GRN, H2BC5, HDAC2, HSPA1L, IRF2BPL, IWS1, MCTP1, MOB4,
ORM1, ORM2, OSBPL9, OSTM1, OXR1, PANK2, PDZD8, PELO, PRDM1, PRMT5, RAB22A, RASSF5, RNASE6, RPP25L, SNX20, TGFA, TRAF3IP2, UBASH3B, VCF1, YWHAZ, ZCCHC9

Study: PMC3708893
